# methylphenobarbital

Organism: Homo sapiens
Source: Probes & Drugs

Targets (12):
- CHRNA4 (cholinergic receptor nicotinic alpha 4 subunit): antagonist
- CHRNA7 (cholinergic receptor nicotinic alpha 7 subunit): antagonist
- GABRA1 (gamma-aminobutyric acid type A receptor subunit alpha1): potentiator
- GABRA2 (gamma-aminobutyric acid type A receptor subunit alpha2): potentiator
- GABRA3 (gamma-aminobutyric acid type A receptor subunit alpha3): potentiator
- GABRA4 (gamma-aminobutyric acid type A receptor subunit alpha4): potentiator
- GABRA5 (gamma-aminobutyric acid type A receptor subunit alpha5): potentiator
- GABRA6 (gamma-aminobutyric acid type A receptor subunit alpha6): potentiator
- GRIA2 (glutamate ionotropic receptor AMPA type subunit 2): antagonist
- GRIK2 (glutamate ionotropic receptor kainate type subunit 2): antagonist
- LMNA (lamin A/C): biochemical pActivity 6.35
- NR1I2 (nuclear receptor subfamily 1 group I member 2): activator
